Regulator: Btg1 (BTG anti-proliferation factor 1)
Species: Mus musculus
Database: RegNetwork

Targets (10):
- Cnot7 (CCR4-NOT transcription complex, subunit 7)
- Cnot8 (CCR4-NOT transcription complex, subunit 8)
- Pabpc1 (poly(A) binding protein, cytoplasmic 1)
- Pabpc1l (poly(A) binding protein, cytoplasmic 1-like)
- Pabpc1l2b (poly(A) binding protein, cytoplasmic 1-like 2B)
- Pabpc2 (poly(A) binding protein, cytoplasmic 2)
- Pabpc4 (poly(A) binding protein, cytoplasmic 4)
- Pabpc4l (poly(A) binding protein, cytoplasmic 4-like)
- Pabpc5 (poly(A) binding protein, cytoplasmic 5)
- Pabpc6 (poly(A) binding protein, cytoplasmic 6)
